Transcription factor: ZFX (zinc finger protein X-linked)
Species: Homo sapiens
Database: ChEA3 tissue library, lymphatic
Content: genes co-expressed with the factor in samples of this tissue

Co-expressed genes (300):
KLHL24, USP9X, AC090094.1, ZBTB34, HECTD1, DICER1, RNF169, TCP11L2, SACS, MTR, REST, VCPIP1, MED13, WDR36, B3GALNT2, RC3H1, ZYG11B, FRYL, NAPG, ARFGEF1, WAPL, ICE1, KLHL11, ITCH, PHF3,
RANBP2, ZNF124, BTBD7, USP24, RB1CC1, LMBR1, ZNF398, USP34, KAT6A, RPL35P3, PIK3CA, MFAP3, TMCC1, FNIP1, AC096921.2, CACUL1, HIPK3, ZNF407, ZNF148, SMAD4, CHM, RNMT, UBR5, KDM5A, BAG5,
XRN1, RALGAPA1, BIRC6, RBM27, H4C16, CTD-2339M3.1, SKIC3, LGALS14, ZNF792, LIN7C, RP11-635N19.2, CNOT1, CEP350, MYO9A, RBSN, FBXL20, ATR, STAM2, ZNF805, UTRN, ERC1, TRIP11, XPO4, CLOCK, USP25,
BRWD1, RLF, ATE1, MDN1, CASP10, MACF1, STARD7, DNAJC13, VPS13D, ADAM17, ELK4, RAPGEF2, SLC2A3P1, RP11-403D15.1, NPM1P26, CCNT1, AKAP11, TET2, NSD1, ASH1L, SMU1, CRNKL1, PGM2L1, RP11-479I16.2, MTRNR2L12,
TRIM23, ZDHHC2, UBR2, PIK3C3, STAG1, APC, AFF1, TRIP12, CLASP2, CLASP1, ALMS1, ZBED6, TOPORS, RAP2B, ATP7A, HOOK3, NBAS, TOGARAM1, TRAPPC8, PAFAH1B2, GARRE1, NRIP1, ANKRD17, AGO1, DDX6,
JMJD1C, SYNE2, MCM9, MGA, HERC1, KCNRG, SNIP1, ATP11B, AGFG1, NUTF2P5, CPLANE1, PSME4, SESTD1, RIF1, CANX, SETD2, CREBRF, H2AZP4, CHD6, BRAF, HBP1, VN1R83P, CEP97, XPR1, GTF2A1,
ADAM5, ZNF507, RP11-430L17.1, FBXO30, MRPL53P1, PREX2, USP37, TAF2, ZNF639, KIAA0586, MTRNR2L10, AC003080.4, RSBN1, ZNF555, PUM1, RALGAPB, DYRK1A, PRR14L, TTC3, ZNF264, MED23, PPP2R3A, RP11-292B8.2, FBXL4, TPM3P7,
TOR1AIP2, SPTBN1, ERBIN, KIAA1143, ATG2B, MLH3, PPARGC1B, ZNF623, BBS9, PKNOX1, DIAPH2, PDK1, SBNO1, GATAD2B, OPA1, VPS50, TASOR, TNKS2, FNIP2, NT5DC3, ZFYVE26, KPNA4, SLC30A7, PTPN11, UTP20,
LCLAT1, SP1, NUP153, ZNF451, DIS3, RP11-709A23.2, NIPBL, PIKFYVE, MID2, RP11-162G10.1, CYP20A1, ZBTB11, LEMD3, ZNF8, AC074338.4, AC073109.2, ZZZ3, ATF6, AFTPH, ZNF277, CEMIP2, AC140076.1, RP11-332O19.2, PHACTR2, PANK3,
RP11-317B17.4, RP11-288K12.1, SCAF8, CADPS2, H1-4, RP11-343H5.4, SPAST, KDM3B, CCDC93, SGSM1, SLC4A8, NIN, SWT1, UBR4, MIMS1, DNAJC19P5, ERCC6L2, RPL7P7, POFUT4, UBA6, UBR3, UBR1, HIVEP1, CHD8, FNDC3A,
RP11-14I17.1, CEP295, ZNF571, ARHGAP5, UBN2, KMT2C, ACVR2B, MAP3K2, SART3, DOP1A, ZDHHC23, GAB2, RICTOR, CNST, MTRNR2L8, BPTF, SERAC1, USP45, BAZ1A, ZXDA, ZNF587B, RP11-405L18.4, AKT3, RO60, STRN,
CDKL1, DACT3, RABGAP1, ZNF134, RPS27P16, INTS2, ZFP82, DGKH, BBX, SAMD8, HEATR1, CUBN, IPMK, AHCTF1, PCF11, KIDINS220, MIB1, SLC35F5, ARHGEF12, BLTP1, ICE2, ADAMTSL3, USP32, ASB7, SLC38A1
